Organism: Homo sapiens
Source: GeneSigDB
Source paper: PMID 19530251, 19530251_suppinfo51

Genes (75):
TATDN2 TGFB2 TMEM38A DICER1 ABCC4 RNF141 EHHADH MAEA ADGRE5 CTCF MYC DDX21 USP38 SOD2 HSF4 KDELR3 MAP2K3 HLA-F RBM41 THOC1 TRADD FAM32A NRP1 COX5B ENC1
FOSL2 NPEPL1 PIM1 NOP53 ATP1A3 DYNC1H1 SLC67A1 VRK2 NAPA IRF7 SPINT2 P4HB CDC42SE1 UBE2L6 FBXO28 AK1 DPP4 SH3BP4 TJP2 CDK6 ETHE1 CHMP2A HAT1 TRAPPC1 PLTP
TKT EIF5B CRYL1 EPB41L4A RHOV PPP1R18 PPM1B VKORC1L1 SCYL2 TOM1L2 NUP50 LCN2 IL1B PTK2B RGL2 SYP TSPO CDCP1 GSN CHD8 PXDN FES F11R TAF12 HSPH1

Signature: Breast_Rozenchan09_90genes
